GO term: four-way junction helicase activity
Species: Candida tropicalis MYA-3404
Database: Gene Ontology annotations
Description: Unwinding a DNA helix of DNA containing four-way junctions, including Holliday junctions, driven by ATP hydrolysis.
Identifier: GO:0009378
Synonyms: ATP-dependent four-way junction DNA helicase activity; ATP-dependent four-way junction helicase activity
Parent terms: is a DNA helicase activity
Aspect: molecular function
Evidence codes: IEA electronic annotation

Genes annotated directly (2):
- CTRG_01943 (uncharacterized protein): enables, IEA
- CTRG_04789 (ssDNA-dependent ATPase): enables, IEA
